Organism: Danio rerio
Source: FishEnrichr library Phenotype GeneRIF
Set type: genes linked to the term through PubMed papers that mention both

Genes (9):
- frem2b (FRAS1 related extracellular matrix 2b)
- myhz2 (myosin, heavy polypeptide 2, fast muscle specific)
- frem2a (FRAS1 related extracellular matrix 2a)
- tbx15 (T-box transcription factor 15)
- frem3 (Fras1 related extracellular matrix 3)
- frem1a (Fras1 related extracellular matrix 1a)
- frem1b (Fras1 related extracellular matrix 1b)
- tbx18 (T-box transcription factor 18)
- fras1 (Fraser extracellular matrix complex subunit 1)

Gene list: fin musculature
